RSBN1 (Homo sapiens): relations recorded in curated interaction databases

RSBN1 interacts with ABT1 (BioGRID) [PMID 33961781]; ADARB1 (BioGRID) [PMID 33961781]; ADARB2 (HPRD) [PMID 17000644]; AFF4 (IntAct/BioGRID) [PMID 28514442, 33961781]; ALDH18A1 (HPRD) [PMID 17000644]; APEX1 (BioGRID) [PMID 28986522, 34079125]; APOD (BioGRID) [PMID 33961781]; ARID5B (HPRD) [PMID 17000644]; BBX (IntAct/BioGRID) [PMID 28514442, 33961781]; BCKDK (HPRD) [PMID 17000644]; BCL7B (BioGRID) [PMID 33961781]; BRD2 (BioGRID) [PMID 31753913]; BRD3 (BioGRID) [PMID 31753913]; CBX3 (BioGRID) [PMID 34079125]; CBX6 (BioGRID) [PMID 33961781]; CCDC137 (BioGRID) [PMID 33961781]; CDC16 (IntAct/BioGRID) [PMID 28514442, 33961781]; CDC27 (IntAct/BioGRID) [PMID 28514442]; CDK11B (IntAct/BioGRID) [PMID 28514442]; CEBPZ (IntAct/BioGRID) [PMID 28514442, 33961781]; CENPA (BioGRID) [PMID 34079125]; CENPV (HPRD) [PMID 17000644]; CHD2 (HPRD) [PMID 17000644]; COIL (BioGRID) [PMID 34079125]; CXXC1 (IntAct/BioGRID) [PMID 28514442, 33961781].
RSBN1 interacts with DDRGK1 (BioGRID) [PMID 32807901]; DDX21 (BioGRID) [PMID 33961781]; DDX23 (BioGRID) [PMID 34079125]; DDX51 (IntAct/BioGRID) [PMID 28514442, 33961781]; DDX52 (IntAct/BioGRID) [PMID 28514442]; DHX37 (IntAct/BioGRID) [PMID 28514442]; DHX8 (BioGRID) [PMID 34079125]; DOK2 (BioGRID) [PMID 33961781]; DRG1 (BioGRID) [PMID 35271311]; DYNLL1 (BioGRID) [PMID 33961781, 35271311]; DYNLL2 (BioGRID) [PMID 33961781, 35271311]; EAF1 (IntAct/BioGRID) [PMID 26186194, 28514442, 33961781]; EEPD1 (IntAct/BioGRID) [PMID 28514442, 33961781]; ELAVL1 (BioGRID) [PMID 19322201]; EP300 (BioGRID) [PMID 33742100]; ESR1 (IntAct/BioGRID) [PMID 31527615, 33731348]; FAM120C (HPRD) [PMID 17000644]; FGF13 (BioGRID) [PMID 33961781]; FGF8 (BioGRID) [PMID 33961781]; FGFBP1 (BioGRID) [PMID 33961781]; GLYR1 (IntAct/BioGRID) [PMID 28514442]; GNB4 (IntAct/BioGRID) [PMID 28514442]; H1-1 (BioGRID) [PMID 26186194, 33961781]; H1-4 (BioGRID) [PMID 33961781]; H1-5 (BioGRID) [PMID 33961781].
RSBN1 interacts with H1-6 (IntAct/BioGRID) [PMID 28514442, 33961781]; H2AB2 (BioGRID) [PMID 33961781]; H2AB3 (BioGRID) [PMID 33961781]; H2AC11 (BioGRID) [PMID 33961781]; H2AC13 (BioGRID) [PMID 33961781]; H2AC15 (BioGRID) [PMID 33961781]; H2AC16 (BioGRID) [PMID 33961781]; H2AC17 (BioGRID) [PMID 33961781]; H3C1 (IntAct/BioGRID) [PMID 29568061]; H3C10 (IntAct/BioGRID) [PMID 29568061]; H3C11 (IntAct/BioGRID) [PMID 29568061]; H3C12 (IntAct/BioGRID) [PMID 29568061]; H3C2 (IntAct/BioGRID) [PMID 29568061]; H3C3 (IntAct/BioGRID) [PMID 29568061]; H3C4 (IntAct/BioGRID) [PMID 29568061]; H3C6 (IntAct/BioGRID) [PMID 29568061]; H3C7 (IntAct/BioGRID) [PMID 29568061]; H3C8 (IntAct/BioGRID) [PMID 29568061]; HDLBP (BioGRID) [PMID 36244648]; HMGN4 (BioGRID) [PMID 33961781]; HNF4A (BIND) [PMID 14988562]; ILF3 (BioGRID) [PMID 33961781]; INO80B (HPRD) [PMID 17000644]; KLF16 (IntAct/BioGRID) [PMID 35140242]; KRR1 (BioGRID) [PMID 33961781].
RSBN1 interacts with LARP7 (BioGRID) [PMID 33961781]; LIN28A (IntAct/BioGRID) [PMID 33961781, 34816099]; LIN28B (BioGRID) [PMID 33961781]; LYAR (BioGRID) [PMID 33961781]; MACROH2A2 (IntAct/BioGRID) [PMID 28514442, 33961781]; MAGEB2 (BioGRID) [PMID 33961781]; NEIL1 (BioGRID) [PMID 33961781]; NFKBIL1 (BioGRID) [PMID 33961781]; NOL6 (IntAct/BioGRID) [PMID 28514442]; NOP2 (BioGRID) [PMID 33961781]; NPM1 (BioGRID) [PMID 35271311]; NR2C2 (BioGRID) [PMID 30463901]; NUFIP1 (IntAct/BioGRID) [PMID 28514442]; NUP43 (BioGRID) [PMID 37689310]; OASL (BioGRID) [PMID 33961781]; OGT (HPRD) [PMID 17000644]; PARP1 (BioGRID) [PMID 34079125]; PARP12 (HPRD) [PMID 17000644]; PAX8 (IntAct) [PMID 20195357]; PDCD11 (IntAct/BioGRID) [PMID 28514442]; PHB1 (BioGRID) [PMID 27025967]; PNN (IntAct/BioGRID) [PMID 28514442, 33961781]; POLR1G (BioGRID) [PMID 34079125]; PPP1R10 (HPRD) [PMID 17000644]; PRKACA (HPRD) [PMID 14724137].
RSBN1 interacts with PRKRA (BioGRID) [PMID 33961781]; PRR11 (BioGRID) [PMID 26186194]; PSPC1 (BioGRID) [PMID 35271311]; PURG (BioGRID) [PMID 33961781]; RACK1 (BioGRID) [PMID 35271311]; RAF1 (BioGRID) [PMID 36244648]; RARA (BioGRID) [PMID 35271311]; RBAK (HPRD) [PMID 17000644]; RBM34 (IntAct/BioGRID) [PMID 28514442, 33961781]; RBM8A (BioGRID) [PMID 35271311]; RBMX2 (IntAct/BioGRID) [PMID 28514442]; RNF113A (BioGRID) [PMID 35819319]; RNF4 (BioGRID) [PMID 29180619]; RNPS1 (BioGRID) [PMID 33961781]; RPL10A (BioGRID) [PMID 33961781]; RPL11 (BioGRID) [PMID 33961781]; RPL13 (BioGRID) [PMID 33961781]; RPL13A (BioGRID) [PMID 33961781]; RPL14 (BioGRID) [PMID 33961781]; RPL15 (BioGRID) [PMID 33961781]; RPL17 (BioGRID) [PMID 33961781]; RPL18A (IntAct/BioGRID) [PMID 28514442, 33961781]; RPL19 (BioGRID) [PMID 33961781]; RPL23A (BioGRID) [PMID 33961781]; RPL26L1 (IntAct/BioGRID) [PMID 28514442, 33961781].
RSBN1 interacts with RPL28 (BioGRID) [PMID 33961781]; RPL3 (BioGRID) [PMID 33961781]; RPL31 (BioGRID) [PMID 33961781, 34079125]; RPL35 (BioGRID) [PMID 33961781]; RPL36 (BioGRID) [PMID 33961781]; RPL36AL (IntAct/BioGRID) [PMID 28514442, 33961781]; RPL4 (BioGRID) [PMID 33961781]; RPL5 (BioGRID) [PMID 35271311]; RPL7A (BioGRID) [PMID 33961781]; RPL8 (BioGRID) [PMID 33961781]; RPLP0 (BioGRID) [PMID 33961781]; RPS10 (BioGRID) [PMID 33961781]; RPS16 (BioGRID) [PMID 35271311]; RPS19 (BioGRID) [PMID 33961781]; RPS2 (BioGRID) [PMID 33961781]; RPS3 (BioGRID) [PMID 33961781]; RPS6 (IntAct/BioGRID) [PMID 29568061, 33961781]; RPS8 (BioGRID) [PMID 33961781]; RPSA (BioGRID) [PMID 33961781]; RPSA2 (BioGRID) [PMID 33961781]; RREB1 (HPRD) [PMID 17000644]; RRP8 (IntAct/BioGRID) [PMID 28514442, 33961781]; RSBN1L (IntAct/BioGRID) [PMID 28514442, 33961781]; SENP3 (BioGRID) [PMID 33961781]; SETD1A (IntAct/BioGRID) [PMID 28514442, 33961781].
RSBN1 interacts with SETD2 (IntAct/BioGRID) [PMID 28514442, 33961781]; SNRNP40 (BioGRID) [PMID 37689310]; SPTBN1 (HPRD) [PMID 17000644]; SPTBN4 (IntAct/BioGRID) [PMID 28514442, 33961781]; SRP14 (BioGRID) [PMID 33961781]; SRP68 (BioGRID) [PMID 35271311]; SRP9 (BioGRID) [PMID 35271311]; SRSF1 (BioGRID) [PMID 33961781]; SRSF5 (BioGRID) [PMID 33961781]; SRSF6 (BioGRID) [PMID 33961781]; SUMO1 (IntAct/HPRD) [PMID 17000644]; SURF6 (BioGRID) [PMID 33961781]; TDP2 (IntAct/BioGRID) [PMID 28514442, 33961781]; TEX10 (IntAct/BioGRID) [PMID 28514442, 33961781]; TLR6 (HPRD) [PMID 17000644]; TP53 (BioGRID) [PMID 32807901]; TRIM71 (IntAct/BioGRID) [PMID 28514442, 33961781]; UBTF (IntAct/BioGRID) [PMID 28514442, 33961781]; USP7 (IntAct/BioGRID) [PMID 28514442]; VIRMA (BioGRID) [PMID 29507755]; WDR33 (HPRD) [PMID 17000644]; WDR46 (BioGRID) [PMID 28514442, 33961781]; YBX2 (BioGRID) [PMID 33961781]; ZBTB38 (BioGRID) [PMID 26186194]; ZC3H18 (IntAct/BioGRID) [PMID 28514442, 33961781].
RSBN1 interacts with ZC3HAV1 (BioGRID) [PMID 33961781]; ZCCHC10 (BioGRID) [PMID 33961781]; ZMYND11 (HPRD) [PMID 17000644]; ZNF174 (HPRD) [PMID 17000644]; ZNF317 (IntAct/BioGRID/HPRD) [PMID 17000644, 28514442, 33961781]; ZNF346 (BioGRID) [PMID 33961781]; ZNF467 (BioGRID) [PMID 33961781]; ZNF512 (IntAct/BioGRID) [PMID 28514442, 33961781]; ZNF592 (HPRD) [PMID 17000644]; ZNF629 (IntAct/BioGRID) [PMID 28514442, 33961781]; ZNF687 (HPRD) [PMID 17000644]; ZNF768 (HPRD) [PMID 17000644]; ZNF865 (IntAct/BioGRID) [PMID 28514442]; ZRANB1 (BioGRID) [PMID 35944360]; ZRANB2 (IntAct/BioGRID) [PMID 26186194, 28514442, 33961781]; ZSCAN12 (HPRD) [PMID 17000644].